spinal cord patterning (GO:0021511)
Mus musculus, miEAA, GO Annotations indirect mature

microRNAs (1):
mmu-miR-200c-3p
